mitotic pre-replicative complex assembly
Bos taurus, Gene Ontology annotations

Any pre-replicative complex assembly involved in mitotic cell cycle DNA replication.

Identifier: GO:1902985
Synonyms: nuclear pre-replicative complex assembly involved in mitotic cell cycle; pre-replicative complex assembly involved in mitotic cell cycle DNA replication
Parent terms: is a pre-replicative complex assembly involved in nuclear cell cycle DNA replication; is a mitotic cell cycle process; part of mitotic DNA replication
Aspect: biological process
Evidence codes: IEA electronic annotation

Genes annotated directly (1):
- CDT1 (chromatin licensing and DNA replication factor 1): involved in, IEA
